MXD3 (MAX dimerization protein 3)
Homo sapiens, ChEA3 tissue library, upper GI

Content: genes co-expressed with the factor in samples of this tissue

Co-expressed genes (300):
UBE2C, UBE2T, HMGB2, CDK1, CENPE, NUSAP1, MAD2L1, HJURP, CDCA3, SMC4, H4C3, SGO2, PTTG1, TOP2A, HMGN2, PSRC1, HMGB1, CKS2, CKS1B, NDC80, DEPDC1B, CKAP2, CDKN3, CENPF, CCNA2,
PIMREG, NUF2, CDCA4, KIF20A, UNC45B, CENPU, GTSE1, RUMY1, ASPM, MZT1, BARD1, RP11-228G3.1, PBK, BIRC5, ITFG2, SPC25, KIF15, RAD51AP1, RP11-187C18.3, BUB1, PRR11, KIF2C, TMEM237, TRIM59, NEIL3,
KIF18A, AC003006.7, KIF14, FABP5P3, RP13-580B18.1, DLGAP5, SHCBP1, TYMS, SKA3, RHEB, RPL32, RHEBP1, SGO1, ZWINT, FBXO5, RUMY3, ZNF215, EZH2, CCNB2, SPC24, PRC1, DIAPH3, H2AZ1, UBB, NCAPG,
MPHOSPH9, C21orf58, SRMP2, PCLAF, TGIF1P1, RP11-143E21.1, RP11-111A24.2, NEK2, CENPIP1, CEP85, CENPN, CENPA, CORO7, ARHGAP11A, HROB, RP11-398A8.1, APOLD1, AC005488.11, NIFKP6, CCNB1, HSPE1P13, RP11-927P21.12, GAS2L3, KIF20B, LSM4,
HNRNPA1, JPT1, CENPW, LSM5, ZNF732, TMPO, MAGOHB, ARL6IP1, AC074367.1, RP11-90P5.1, H2AZ2, H3-3B, RP11-23E10.4, ATAD2, RP13-279N23.2, H3-3A, RPL12P13, ZNF492, ATP6V1C2, CENPC, RPL37A, MRPL51, ANAPC11, PDE6C, CTC-554D6.1,
UBE2S, TMSB15A, ATG4C, TROAP, SNRPEP5, CCDC18, FBXO43, RP11-153M3.1, RTKN2, RPL3P10, TIMM9, CMC2, RPL12P38, CTD-2561J22.2, PPIA, AGTR2, RPSAP49, EXOSC8, LYPLAL1, RP11-673C5.1, CDCA5, EXOSC9, CPNE6, PLEKHM1P1, ANP32E,
CIT, MIS18BP1, DEK, HSPE1P4, PNPLA5, HYI, SPDL1, LSM3, RP11-831H9.11, LUM, RP11-481K16.2, HNRNPDL, H1-1, CAMK2A, AC243687.1, RHNO1, PARPBP, CEP57L1, ATAD5, NT5DC4, RPLP1, ARHGAP19-SLIT1, CTD-2583A14.11, LGALS1, RPL35AP15,
RPL37, RP11-927P21.5, MRPL22, RP11-118H4.1, RP1-95L4.4, ECT2, SMC2, RP11-87C12.2, HSP90AA1, BRD8, NRIP2, AC005262.4, TPRKB, CENPL, KNSTRN, HADH, MRPL57, STC1, NLGN4X, KIF22, DBF4, MTFR2, RBM8A, HMGB3, CIMIP2A,
RP11-501C14.7, GPC6, NUP35, RP11-297B17.2, CTD-2651C21.3, KNL1, BRICD5, BCL2L12, TUBB, CEP152, DTYMK, SNRPF, AC004381.6, C1orf35, RP11-466F5.6, H2AC25, RP11-331G2.6, CKAP2L, RDM1, TMEM98, TACC3, RPS12, XX-CR54.1, LSM6, CCDC34,
ZNF708, CCDC77, HMGN2P4, CCDC59, BANF1, SMC1A, RPL36, TNFAIP6, CDKN2C, RP11-144L1.8, PES1P2, RFC3, CDADC1, TYRP1, H3P16, CCDC167, RFC4, MDK, GPX4, KIF18B, CENPP, CPAP, CIP2A, CDC25C, CDK5RAP2,
CCND3P1, RPS27, ARHGAP19, INAFM1, MELK, SRSF3, FOXI3, DPY19L2P3, COXFA4, PIGHP1, NCAPH, HOXA13, DDTL, ISCA2, TUBD1, RPSAP31, RP1-121G13.3, TMEM11, RSRC2, RPL22, HDIP1, CCN1, DEPDC1, COX16, CNTRL,
FKBP7, RAB24, CTD-2576F9.1, TOMM40L, RP3-499B10.3, SKA2, RRM2, OIP5, MGME1, CLEC2B, STMN1, FIRRM, PIGF, ESPNP, CREB5, HSPE1, CDC20, PTN, SAV1, BUB3, MCMDC2, KIF11, DHRS7B, ILF2, NCR1
